Organism: Arabidopsis thaliana
Source: Plant Cistrome DAP-seq (O'Malley et al. 2016) (part 2 of 2)
Assay: DAP-seq on PCR-amplified, unmethylated leaf genomic DNA
Peaks: 16024
Target rule: peak summit from 1,000 bp upstream to 200 bp downstream of the gene start

Genes with a peak near their start, continued:
AT3G10415, SRF5, MSRB9, AT3G15251, AT3G14520, EMB2768, AT3G20380, AT3G22520, AT1G53325, SCPL19, ARO4, AT1G78460, AT3G13880, AT1G61480, AT4G28450, CIPK26, AT1G45229, AT1G66780, AT5G50310, AT5G22690, AT5G64400, AT4G23120, AT5G15880, TRX5, EMB3147,
AT1G14890, MIR166b, AT3G50160, AT4G12360, AT1G17010, AT1G04500, AT2G24300, AT2G05160, IQD14, AT1G32763, AT1G56610, AT1G22040, PLL4, MYB9, AT2G13623, AT5G19390, QWRF4, AT4G09110, AT5G44585, AT4G38480, AT5G57700, WRKY30, TCP20, AT4G13530, AT2G18690,
LCR9, ChiC, AT2G33930, AT3G09480, WNK7, AT3G17490, LEJ1, MUB6, AT1G75900, AT3G14030, AT2G39420, AT1G54355, AT1G13550, MIR395e, AT1G30925, AT2G02690, UF3GT, LUL3, TAFII59, MLP329, AT5G47980, AT5G20180, IDL1, IAA6, AT5G14860,
ATP3, AT3G26115, AT1G14390, AT4G08097, RIN3, AT5G54480, WRKY45, AT4G35987, AT3G44955, RPS6, PTR4, AT1G43680, AT5G53570, AT2G33847, AT1G69660, AT1G11320, CYP705A21, RPT2a, AT1G68905, EMB2083, AT3G06480, AT5G64230, AT3G24750, AT4G27510, SCPL45,
PAM68, SP1L4, AT5G37860, AOX2, GBF1, GPAT9, SPD1, PEP7, PAP7, HAI2, AT2G28507, CRK20, RLP16, AT5G18661, AT5G11720, MTP11, AT5G10320, ABCG19, AT2G15110, AT5G55350, RBOHA, AT4G31650, AT4G19370, AT5G01670, AT5G20181,
PI-4KBETA1, AT5G35526, CAM6, AT5G62420, AT3G48237, AT5G41860, AT2G28570, MIR168b, AT3G19630, AT2G45920, AT5G19230, AT2G23890, AT5G05310, AT4G08555, AT1G66090, AT4G10730, HAT22, AT2G42060, AT4G23720, MGP1, AT3G13227, LCR48, SEC1B, AT4G19520, AOC3,
AT5G53540, AT1G77765, AT3G28850, AT5G19172, AT4G08450, AT1G69610, AT1G78530, DAF1, ATI2, AT1G26430, SAP5, NTM1, AT4G24231, AT1G18871, AT4G33620, IGMT3, AT2G27389, AT2G43760, AT5G21070, AT4G34880, KAC1, AT3G19560, AT5G40980, AT3G62810, ABCE1,
PP2-A5, AT3G46280, BGLU27, AT5G28052, PAPS2, AT1G78940, AT1G29530, AT1G30750, LBD8, AT1G26720, CSN5B, KCS21, AT4G20100, OFP8, RLP21, AT4G16630, AT3G12900, AT1G14688, AT5G52970, CAX4, AT1G67470, TRX-M4, AT1G50910, AT2G25250, AT4G40065,
AT1G68845, NIMIN1, AT1G12010, AT2G32415, emb1381, AT2G44360, AT1G51240, AT2G32110, GSO1, AT2G15220, AT1G65720, AT3G61035, AT2G17033, AT1G49032, AT1G79130, VAMP725, AT1G61440, CNGC15, AT3G57785, AT2G15830, CYCT1;4, AT5G01732, LACS3, AT3G07190, AT3G06210,
AT4G09120, AT5G06120, UPL5, ABCB5, AT5G08350, AT3G54580, NEK4, MGH3, AZG1, AT3G26910, RALFL27, CNX5, SCPL49, AT5G27860, AT5G44065, CBSX4, AT1G76580, AT4G19985, BZIP17, AT4G40070, PERK15, ROPGEF4, GLR2.1, AT1G79390, TFL1,
EDL1, AT5G10880, AT1G71910, AT2G20921, AT4G08850, AT1G27695, AT3G04600, LCD1, AT1G55928, RLP44, AT1G72855, VIIIA, AT4G22760, ZPR1, AT1G03670, RAC6, AT1G69980, AT4G16190, AGO5, AT3G09510, CRF3, AT1G49800, AT5G41170, AT3G53600, AT4G28440,
AT4G37100, STT3A, AT4G06676, AT2G15327, AT3G22030, CYP71B24, AT1G61970, AT5G57230, AT5G27490, AT4G24920, AT3G55190, PIRL1, AT1G01570, AT1G14630, VSP1, AT2G38304, NTRC, PDIL1-3, AT3G62780, BAP2, AT5G40275, AT1G74790, PFD6, AT1G67880, AT2G43375,
CKX2, AT3G09020, AT2G23820, AT5G65480, AT5G66420, AT1G71691, ELF4-L1, LCR33, RLP15, CER2, AT3G21781, AT3G14470, AT1G77500, AT3G50650, AT5G22070, SAG24, LOJ, AT3G07300, MUB2, AT1G48950, AT5G47190, MLP34, AT1G08050, AT5G62660, COBL5,
AT3G06610, AT1G27270, AT4G36150, RCD1, AT1G14020, AT1G05660, FMO GS-OX5, AT3G60790, AT4G11340, HB18, AT1G10385, AT4G30310, FTSZ1-1, AT4G34480, AT5G22920, GLR1.1, scpl28, AT1G11730, AT4G16080, AT4G01040, AT1G73610, AT2G36690, AT5G16870, AT2G17000, AT4G03230,
AT2G43740, AT3G57700, AT2G40020, RTFL4, AT2G20720, PUMP1, AT5G18160, PSBW, RHL2, AT5G52965, AT1G34570, AT4G28350, AT3G49130, CYP704A2, FDM1, TAF11, AT3G62580, AT5G25850, CHX20, ABCA7, AT3G22845, AT5G66910, AT3G59190, AT4G23515, PTAC18,
ZIGA4, AT4G18930, IQD11, AT3G16565, MEE44, ZAT11, AT2G27660, AT5G52430, AT1G36350, AT1G33910, AT1G01540, UGT75B1, RABA5a, AUF1, AT4G00350, AT2G45434, AT2G19460, SCRL20, AT1G80700, AT2G38420, AT1G04470, AT3G48410, TMM, AT5G40595, AT3G57062,
AT2G41020, AT1G65486, AZG2, GSTF9, AT4G01780, ML3, AT1G09410, AT3G57910, ABI5, AT2G45620, HA1, RAD51, AT3G02468, UMAMIT37, AT1G02030, AT3G25490, BIA1, PSK6, GATA12, SPY, AT4G18150, LAZ5, AT3G45530, AN, WRKY19,
PGR5-LIKE A, PDE312, AT1G72060, AT1G07175, AT1G23350, UGT73D1, AT1G69650, SAL2, AT4G35360, AT1G57980, AT1G54460, AT4G21140, SYTD, AT2G41710, AT2G33650, RKP, HAP6, SCRL12, AT3G07030, MEB2, AT2G24250, AT3G06340, NFC5, AT2G44760, AT4G15070,
AT5G21090, AT5G44660, AT5G51160, AT5G16375, AT3G60210, AT1G32375, AT1G65500, ASG7, PAP23, CRL2, HCEF1, AT2G36480, PRR2, AT5G13360, AT2G47210, CRL1, PP2-B13, AT3G53270, AT4G09360, IAA7, CEF, TDR1, AT2G44220, AT2G22426, AT3G27930,
AT5G07610, AT5G42420, AT3G46690, AT2G34315, AT1G72125, AT5G02530, PSY1, AT5G42430, AT5G25770, PDLP4, AT2G13272, APT2, MTM2, AT1G26510, AT2G15029, AT1G69790, HEME1, CLE13, LCR41, AT1G53370, NAF1, AT4G19925, AT5G17680, AT5G50070, AT2G44430,
PRA1.A3, ABCG29, AT1G20570, AT4G16141, AT5G50130, AT4G18940, AT1G56310, LYM2, AT1G16670, AT5G25422, CRK31, PROT2, ZIP10, TPP2, AT5G01150, AT2G43640, CLE17, AT1G26773, AAE7, AT5G06490, EXO70B2, AT3G49410, AT3G05390, AT5G19890, EDA3,
EXO70A3, RALFL34, MPK4, PRXCB, AT4G32380, RTFL12, AT3G15630, AT3G61700, AT1G35537, AT4G01380, MAPKKK14, SAUL1, AT2G05752, MPK11, AT5G44575, AT1G76120, AT5G11325, RHS12, AT1G52191, AT5G23520, PIP5K9, PDIL1-2, PUP18, EMB2766, AT4G02650,
AT4G32390, P1R1, AT5G52270, AT1G15530, AT4G37700, TPPC, AT4G40011, AT4G09620, CRK32, AT1G23520, AT3G25990, AT3G25840, AT1G21280, GB1, AT3G43432, GNA1, CYP706A4, AT3G18250, MKK8, AT4G26120, AT5G05710, AT3G56830, AT4G27240, RD2, AT1G68860,
SUT2, AT4G20770, ABCG18, AT2G37140, KCS15, GLR1.3, NFXL1, AT1G10682, AT5G10830, CRK10, CM2, AT5G48440, AT1G24145, AT3G14855, AT2G01080, AT4G13820, ASG5, NF-YC7, AT1G22200, AT3G27950, AT5G06450, STRS1, AT4G02190, AT1G58050, BHLH32,
AT3G41761, AT1G49000, CCB1, CB5-A, AT5G67490, TTA1, G6PD4, AT5G55980, NAC016, AT3G03272, AT2G34580, AT1G47370, AT2G31810, OPT9, B70, EDA18, AT5G47300, AT5G65925, CRK26, CYP71A22, SDH2-3, CYP71B26, AT1G28250, AT3G26020, AT3G28193,
AT3G55780, AT1G63530, UPS1, AT5G15260, ELF5A-3, NUDT5, AT5G17262, AT5G65180, RPK1, AT1G11410, AT5G06930, AT3G46160, NPR1, AT4G32460, EPF1, AT3G15518, AT5G48500, AT1G18290, AT4G01925, AT1G77460, AT3G14710, WNK2, AT1G18485, AT1G01390, NAK,
AT4G16835, AT3G06170, AT3G15430, AT1G45231, AT5G63680, AT3G17152, AT3G15250, AT4G17098, TT1, AT2G35140, AT3G21940, RBL6, AT1G30700, NRPB8A, EHD2, AT5G44600, AT2G22030, CAMS1, SAG20, AT2G26695, WOX14, GIL1, CB5LP, BLH11, CAT2,
AT4G34420, AT5G58800, DGK2, AT1G20770, AT1G23330, AT1G53633, CYP71B9, AT4G28150, AT2G22280, AT3G45390, AT5G67140, sks8, CCR4, AT5G49920, HPA1, AT5G44970, AT2G38870, AT2G02550, AT1G45236, GPAT3, AT4G29770, AT5G37210, AT3G08762, CXE13, AT3G13440,
AT3G04540, AT1G12250, AT4G35910, AT5G23340, QSOX1, AT2G46690, AT1G11490, AT3G48640, PNP-A, AT2G44390, SKIP1, CSLB01, AT4G17150, AT2G10340, AT4G37180, AT2G35260, RLP28, CYP72A8, DIN10, AT5G51300, AT3G04590, AT2G10014, AT1G10140, AT3G58570, WRKY47,
AT3G61840, PUP17, AT3G58940, AT3G15548, AT3G57470, AT4G16650, AT1G29670, AT2G15695, AT5G25440, TPS1, AT2G31540, FRK1, AT1G11850, AT1G28720, AT1G61400, EMB3105, AT5G39390, AT3G15358, AT4G03565, hemb2, AT5G43960, AT4G34630, AT1G61150, AT4G16840, AT5G24990,
AT3G60850, AT4G39560, AT3G59950, AT1G55690, XSP1, AT4G19829, AT3G49200, AT1G13130, RKD4, AT2G21230, AT5G53700, AT5G51910, AT3G09860, AT5G45020, AT4G15270, AtIPCS2, PHT1;1, AT2G33350, FBS3, GSTU3, CPK6, EP3, AT4G03135, AT1G54890, AT2G02103,
AT2G28625, AT5G28931, MYB107, AT4G24050, FUT5, KPL, AT1G68440, IPMI1, AT1G02360, AT5G26360, CLE41, G18F, ABCG24, AT5G53592, AT5G05650, AT2G44370, AT2G22320, HAC4, AT4G11521, ATECP31, AT5G02815, AT3G01326, AT5G29054, RIN13, AT3G45690,
AT1G19860, AT5G61390, ML1, AT1G67910, AT4G01740, AT3G22770, AT1G29600, SUMO1, AT1G15610, BIR1, AT3G15710, AT3G47800, OVA5, PG1, AT3G01961, ANX2, AT3G07195, AT3G43420, AT3G52550, RGTB2, MLO2, AT1G20030, AT4G20390, CIPK8, AT3G27420,
AT1G59570, NCBP, SPS1F, mtACP3, AT5G14730, AT5G20060, EM1, AT1G15015, CRK25, ATSAC1B, AT1G77330, AT5G47260, AT4G16195, AT4G32140, AT2G43390, AT5G01350, CRK36, AT4G16451, AT2G40760, AT5G16160, AT4G18000, AREB3, AT4G36750, AT3G20270, AT3G57460,
NUC-L1, AT2G43720, AT1G68070, ENODL9, AT1G33840, HEME2, AAE5, AT5G53110, AT4G28340, ABCG40, AT2G24960, MPK17, ENODL22, AT1G15540, AT3G59052, CPK23, AT5G52850, NAXT1, BIK1, AT3G50845, AT5G62200, AT5G14260, BPEp, AT5G44265, WAG1,
CYP704A1, ENP, LECRKA4.3, CB5-C, AT4G11000, AT1G21550, AT1G29540, APRL7, CCR1, WRKY7, AT5G41280, ACBP5, AT1G26420, MPI7, AT4G26770, TAR1, AT5G20090, AT5G14530, AT3G03680, AT3G54150, AT1G28740, LigB, AT2G44400, AT5G65910, AT2G37680,
GAE6, AT1G18382, AMY3, AT5G01110, CASP4, AT4G18465, AT4G00165, TET8, AT1G51270, RDH2, AT2G33630, WES1, HB-1, AT2G18970, AT1G27890, IGMT1, AT5G46260, AT5G49680, AT4G31130, AT5G13950, EXT6, AT1G22651, OTP80, AT1G11572, AT1G02620,
CHB3, AT4G21170, AT1G74150, APRR6, GDPD5, PR4, PRS3, AT2G22060, AT5G20050, AT2G34400, scpl29, ZFP4, AT2G41750, MIR319a, AT1G05020, SMC5, AT5G05140, AT5G46520, SGF29a, AT4G11550, AT1G61460, AT5MAT, PHOS34, DAR7, AT5G43401,
AT1G53163, AMY2, AT1G05960, AT2G15555, AT3G02430, AT5G39990, SmD3, CHI, AT1G16225, CYP81D7, D-CDES, AT1G16635, AT5G01260, TCP4, AT5G35560, AT4G32600, DRD1, AT5G09655, AT1G76810, AT1G05930, AT1G17610, PRR7, AT3G58770, ASB1, MYB4,
AT3G09800, AT1G69050, AT1G22810, AT1G65810, AT4G30490, AT5G37474, AT3G05540, AT4G18255, CP1, AT3G63380, AT1G73920, VAD1, AT5G08670, GER2, UXS4, AT1G12020, PBL1, AT1G14960, HR3, AT3G54740, AT1G07160, AT1G13480, AT1G34392, GPAT1, RK2,
AT3G13430, AT1G07135, AT5G63195, EXPA14, ROC2, AT3G07510, ATG8H, AT5G05120, EDA21, SIEL, ERF2, AT4G15755, AT4G03480, AT3G45040, AT3G01329, ALAAT2, CRK34, PYL3, CRK6, AT2G34930, AT5G66675, AT5G36930, AT2G38255, AT3G50620, AT3G03280,
AT4G20000, AT1G34750, HAC2, ABCB11, XTH2, WRKY57, AT3G22160, emb1967, IDD12, XRCC4, PLL3, AT3G01400, AT4G08730, AT2G22790, TRM10, AAPT1, AT2G30840, smB, ARF1, AT3G04250, MOB1-like, AT1G10180, CLE27, AT3G03670, MIR156e,
WTF1, ARI15, AT1G49390, AT1G44010, AT1G34520, AT1G08005, P4H2, PBCP, AT1G01180, RLP20, SLY2, AT3G22850, AT4G09560, GRX480, AT1G49030, MAPKKK17, AT1G11925, AT5G43520, AT3G15550, ABCI1, PROPEP3, AT5G45060, AT1G27921, AT5G11970, AGC1.5,
AT2G27320, sks9, PUP19, AT1G56300, AT2G43890, AT5G55610, UPL2, AT5G44990, AT3G04330, AT5G08650, AT5G41940, AT1G49750, C/VIF1, AT5G32440, SAR1, AT5G61370, MAP65-2, AT5G59650, AT4G23970, HEMA2, SVL2, SDN1, AT4G25890, TAP46, TPR16,
AT1G06890, XLG2, AGD2, LCR60, MS2, AT5G43440, AT1G20040, AT5G14030, RDR2, AT5G37040, ABCB17, AT3G59240, CNBT1, AT5G59680, AT1G63850, AT4G11393, AT1G24480, AT3G29010, AT1G76070, PAT1, RGF2, MIR834, AT1G14518, LBD1, CIPK16,
AT3G51450, AT1G50603, AT5G67220, AT1G61710, AT4G24290, AT5G11080, FAB1, AT1G30720, AT2G30890, AT5G60270, AT5G25920, NAD-ME1, CHX2, AT2G30730, CKX5, FUT10, AT1G67540, AT4G24090, AT4G11900, AT5G51520, MYB41, AT2G42700, AT3G07600, AT4G16800, AT5G59260,
SBT3.3, AT1G64910, AT3G02242, AT2G21850, AT1G06923, IRT1, AT1G14048, AT3G61560, NIP4;2, AT4G16200, AT3G49400, AT1G52530, AT3G57360, Phox3, RLP13, AT1G64830, RECQ4A, AT4G38552, CYCA2;3, AT1G53366, AT1G44740, AT1G14455, AT2G40920, VIP5, PAB2,
AT1G27020, AT2G31990, AT1G20410, MIA40, AT2G30505, AT2G38900, AT3G46170, AT4G00238, AT2G17680, AT1G74370, AT3G22250, PUB18, AT2G47950, HDG10, AT3G17410, AT5G64395, PP2-B2, AT1G69350, AT3G63270, LBD26, AT3G22510, AT5G48675, MIR169f, AT1G05380, AT5G19170,
OPT6, AT3G24840, AT1G73340, AT5G40510, CRCK3, ERD5, MES14, AT2G23230, PWP2, ELC-Like, LETM2, AT3G46730, AT5G54860, AT2G22270, AT5G19210, FH19, AT5G10460, RLP56, AT3G30456, ESP, RSH4, AT2G20780, WRKY11, AT3G45410, MUR4,
MYA2, AT5G23760, AT5G25475, AT4G34550, AT4G03443, ABCI12, PLA2-ALPHA, VIK, AT5G46580, TSPO, AT2G28120, AT4G28770, AT1G29740, ERO2, AT3G08920, AT1G56415, SOBIR1, CP12-3, AT3G14060, AT4G01270, AT5G64220, AT1G71280, FH8, EXPA9, AT4G03295,
UPI, AT1G75163, AT5G44570, ROP9, AT4G11680, AT5G28160, AT2G29065, AT1G08670, AT1G64065, AT5G25040, AT4G22030, AT4G11790, ATMND1, AT3G11130, NAC001, AT5G16140, AT5G55600, AT2G32470, SEF, DOF4.7, AT1G74300, AT2G37900, SWEET2, SNRK2.1, AT1G70944,
AT1G23530, AT3G24332, AT2G10260, OASA2, AT3G09960, AT3G58950, TOP1BETA, EXLA3, AT4G02410, AT3G06920, AT4G24310, AT4G17998, AT1G11740, AT1G29290, AT1G06515, LOG5, AUG1, AT3G58380, AT4G34360, AT1G13540, STOP1, AT3G61800, AT1G14450, AT3G58610, AT4G00200,
AT1G72080, TRFL6, AT4G28290, NDL2, AT3G12910, AT1G52200, AT1G07476, AT2G39960, BSK7, AT3G06142, AT1G13310, AT4G16710, DMT2, AT1G23720, YLS7, AT3G13525, AT4G17590, AT4G03540, AT5G12340, AT5G34829, PGAZAT, AT1G12150, CPK9, AT3G47610, AT5G51180,
AT5G39580, AT1G32810, AT2G42760, HR4, AT5G24100, AT4G19510, AT3G61898, AT4G27640, AT3G44400, CRK28, AT1G50750, AT5G47730, CHX9, AT5G10890, MYB94, ARLA1B, PP2-A8, AT2G33780, CRK3, AT1G74640, AT3G28630, TIFY8, AT5G37351, AT3G22720, LAP2,
AT2G37440, AT1G27330, AT3G01920, AT2G25410, AT4G22420, AT2G29070, AT5G11140, AT5G25470, NF-YC3, AT3G56410, AT4G24840, NADP-ME4, AT2G25735, ORP4B, EIF3G2, AT4G18080, EMB3101, AT2G31800, AT4G34780, AT2G21210, BCAT3, AT3G48240, AT4G35270, AT1G24440, AT4G32765,
HXK1, AT5G62130, ARSK1, SR1, AT1G65481, AT1G24062, ARI16, ZAT6, AT3G01202, AT2G39980, AT5G53070, AT4G13130, AT1G42710, TAF8, AT2G47660, CINV1, ProT3, AT1G33430, AT5G38310, AT4G03340, WRKY50, CDPK6, FBA8, AT4G35110, FH4,
AT4G05160, AT5G14410, AT1G14010, FUT4, bZIP70, AT2G04910, AT4G14450, AT4G23090, AT3G16940, AT2G12170, AT5G57535, AT4G13330, AT5G57750, RRTF1, PSRP3/1, ROP1, RHD3, AT4G03460, AT1G53625, LCR82, CID10, AT3G62080, AT3G23680, AT4G26830, AT4G13540,
AT3G51350, AT4G23470, SNF4, AT2G33910, AT2G02061, CYP83B1, AT1G36060, STN7, AT3G59830, AT1G63560, AT3G29375, AT4G22660, AT1G70949, NF-YC12, RPA70D, scpl16, AT5G42190, LPPgamma, AT4G31875, AT1G28930, SUR1, AT5G11880, AT4G18540, AT1G32928, HXK3,
AT5G23970, AT3G58310, AT4G20830, AT2G36895, MIR399a, ATN1, AT4G23840, SQD1, AT4G35070, AT3G63400, LAC14, AT3G63320, HAP8, AT4G39360, AT1G29240, Hsp70-2, MYB37, UTR3, AT5G66950, AT1G71730, AT3G04960, AT5G03430, FAMT, LOX1, ISI1,
CBL6, AT5G41675, AT4G01890, AT1G53660, AT4G17260, AT3G01190, AT3G21620, AT1G48560, CIPK13, IOS1, AT4G27190, AT3G21100, MIR776, AT1G70130, AT1G67930, AT2G41945, UBC1, AT2G28270, AT1G47885, U12, AT1G04030, AT5G13980, AT1G75510, VTC5, AT3G47050,
AT4G25320, AtATG18a, AT1G76660, AT1G71520, AT2G21840, KUP7, AT4G15160, AT2G37780, AT3G44020, AT3G59320, ILR2, AT5G41401, AT3G29075, ELO1, AT1G74010, RAX2, AT1G57700, AT3G04700, TLP4, AT3G45440, AT2G39500, AT3G30390, AT4G30030, NPL41, AT1G33612,
AT2G34510, AT3G61660, AT5G24870, SRS2, ABCG41, AT2G07363, SCAMP3, AT1G72141, AT1G01940, MSS1, AT4G38540, AT4G16180, AT1G34095, AT1G08125, AT5G65500, AT4G35540, AT5G45480, AT2G36210, AT5G62910, AT1G11200, RAV2, AT3G63070, AT2G07240, RTFL11, CYP71A21,
CYP82C4, IDH2, CID6, AT2G41640, AT1G72870, ATSAC1, AT1G09220, MYC4, AK-HSDH II, AT1G68680, AT2G36330, AT2G20110, AT3G52105, ELF4-L4, AT5G13880, AT1G52315, AT3G61390, AT1G63420, AT4G31960, AT5G52810, AT3G18580, AT4G23860, EMB3129, AT5G26180, AT1G55365,
TEM1, ENODL10, AT2G41810, AT5G22270, PP2-A7, PP2-B6, AT4G29780, AT5G54720, AT4G28650, J20, NAC032, MEKK3, AT1G16570, AT5G27495, AT3G16712, AT5G65495, ABCB12, AT1G29179, AT3G46190, RLP46, GAUT6, AT5G25290, AT1G30780, RLP38, TRX2,
COG0212, SDH4, SCAR4, AT1G29020, WRKY8, SUB1, AT4G35670, AT3G54530, VSR6, ABCI19, NAC015, MSRA5, MYB45, AT2G22820, ARF8, AT5G15265, PMT6, AT4G12870, AT5G45240, AT1G06980, AT5G27970, PEN2, AT4G19220, AT5G54850, GL2,
AT1G55890, AT1G47497, AT2G39440, AT3G59470, AT1G53860, AT1G77520, AT1G34050, RALFL21, AT5G67170, MYB25, AT5G44910, AT2G39430, CPK22, AT3G04760, CYP71B8, AT5G11340, AT4G19860, AT5G19700, PEPKR1, ATR2, AT1G65845, SHM6, AT3G13662, AT5G07620, AT3G57380,
UMAMIT15, AGD4, AT5G14370, AT5G14980, AT1G66910, AT4G04745, AT1G53110, AT5G37485, AT5G63340, AT3G09490, AT3G27610, AT4G12060, CAD6, AT3G16895, AT1G15410, OTP86, AT2G18110, AT5G07910, AT3G23310, ATBET12, AT1G12160, AT3G59730, AT4G03470, CIPK21, WRKY26,
AT2G40113, IRX1, AT3G19330, AT1G06030, AT5G03905, AT2G20760, AT5G45510, AT1G49900, CZF1, AT3G03000, AT2G41550, AT5G44940, AT3G11320, AT5G57500, AT5G03320, AT4G13968, AT3G09925, ZIP5, PP2-A3, AT1G71170, AT1G30930, NIP5;1, AT4G26810, CTF2B, PDX2,
PEX11D, LAC17, AT4G11270, AT1G24240, AT5G25820, AT3G45330, DFO, AT4G15890, ULI3, HB4, AT3G16700, DEX1, TBL1, AT1G11170, AT4G25390, AT5G41660, AT2G32450, FEY, SULTR1;1, AT5G57580, AT4G08250, IAR4, AT4G23460, AT1G69900, AT2G14900,
AT4G01920, AT1G15870, AT1G51402, AT4G02360, HYH, AT5G58740, GLR2.5, ABCG28, GRF7, AT4G29960, AT1G07080, CRK11, AT4G21570, AT1G71080, AT4G19720, FUS3, BSU1, RR20, AT1G70970, FMN/FHY, AT3G16300, AT3G22060, ARFB1B, sks4, AT4G24320,
SRF2, MIR157c, AT5G48320, RPT5B, AT4G11390, STE1, AT4G31150, SRF4, AT5G15980, AT2G31335, AT5G01570, AT4G01883, AT3G05937, EPC1, CML37, ALPHA DOX2, CLE44, AT1G30757, AMY1, AT1G51860, PLIM2b, AT4G00890, RLP31, AT1G03370, ENODL6,
MCM2, ATG2, CRLK2, PGGT-I, TRM34, AT5G45310, AT2G33170, PETC, AT4G11440, PES2, AT2G36440, GT13, AT4G01860, MEE4, MYB102, AT5G37480, ALDH22A1, AT3G60090, NHL8, RCI2A, AT1G25500, AT3G60180, AT4G22305, SDN2, AT5G07770,
AT1G10990, AT1G07280, SPL, AT5G55131, AT3G19610, AT3G09830, EXO70B1, AT4G34090, AT5G41100, AT3G52520, AHA10, CRK14, AT4G32060, AT2G45840, AT4G22430, AT1G72200, RIN4, AT4G18090, NAT8, AT3G19660, AT3G01513, AT3G60780, CYP71B30P, GS2, TTL3,
XRI1, AT5G42840, AT5G22890, AT2G39040, AT3G01730, AT2G37700, AT5G61970, AT1G59970, OXS2, AT4G15670, AT5G67610, AT1G19240, AT1G01170, AT4G27480, CPC, emb1513, AT2G39580, AT5G35604, AT1G61370, AT4G19750, FRO3, IDL3, CAF1a, AT5G63180, AT4G31136,
AT1G63080, CYP76C4, WYR, SLP1, AT4G24550, AT4G36120, AT5G53486, AT2G23530, AT1G68940, GGPS4, AT5G22788, AT2G40480, RbcX1, AT3G50860, AT4G39200, MYB6, AT3G24360, CRK38, MVD1, GIS2, ANX1, AT4G03965, AT2G30985, CYP718, AT1G75300,
AT2G38823, ASHR2, AT5G55830, WRKY72, AT5G06330, ASHH4, AT4G03945, AT3G45050, AT3G31051, BIG, AT5G60320, APT1, TT2, AT2G20784, VIM2, AT5G60615, LAC10, AIR12, AT1G29800, AT3G22260, OLI2, AT1G08340, AT4G02250, AT1G10900, AT1G64385,
CYP81D3, LCR39, AT1G55440, DPMS1, CBSX6, SAP10, AT1G64330, AT1G64583, AT1G19370, AT4G14819, AT5G44375, AT1G17830, AT4G20430, AT4G38030, LAC13, PDV2, AT2G01560, AT3G51530, AT5G07600, GSTT3, AT5G16800, AT1G26130, CYP96A15, AT5G46130, BCA6,
AT1G74440, AT5G57960, PP2-A6, AT2G39640, LIP1, AT3G19320, AT3G62730, AT1G14970, scpl33, AT3G48710, AT3G27425, AT4G31930, AT1G13607, TPR15, OFP16, AT1G26270, PDF1.5, AT4G09775, WVD2, GSTU10, Cand6, AT3G20260, AT1G48490, AT1G65510, HVA22G,
AT1G69000, AT2G07180, YSL7, AT2G15780, AT5G37010, AT5G12060, UGT84A2, DWF5, AT5G38250, EMB2777, AT2G41178, AT2G30220, AT2G04860, LSH8, CPK30, RTFL1, AT4G32378, AT2G14835, AT4G08580, AT2G03110, AT3G44280, RAD9, CPK31, AT3G08505, SBT3.5,
LBD5, AT5G46510, AT5G23480, AT1G64380, AT5G10820, AT3G42180, FRL1, AT3G10290, SERK5, BRK1, AT1G13485, AT5G01890, NAC028, AT3G51340, AT1G53120, AT3G50210, AT4G20920, AT2G18560, ATBFRUCT1, AT5G47860, emb2746, AT2G39360, MYB1, PTEN1, AT4G14780,
PIRL2, ZAT7, AT3G13335, AT4G09770, MUB5, AT1G80520, ABCA9, AT5G04170, AT4G31210, AT1G06330, AT2G42360, AT1G33230, BGAL17, AGL38, AT3G20200, AT2G47890, MIR169d, AT4G25160, AT4G09780, AT4G23271, CYP709B1, AT3G16900, AT1G23830, RLP24, HVA22F,
AT1G02260, AT3G09750, AT4G30640, AT1G10417, AT4G12270, GRP19, AT4G33625, AT2G36260, MAP65-1, EXO70H1, AT1G24095, AT5G40100, AT3G07540, RAPTOR2, TYRDC, AT3G14280, AT2G02520, SNL6, AT5G51790, IDL4, RLP51, AT1G28390, AT4G31985, AT2G44090, AT2G19150,
SYP121, SULTR3;4, FUT2, AT2G14510, CRK18, AT1G55880, AT5G22320, GLR2.3, AT1G23205, MIR169e, AT4G37900, AT1G12411, AT3G24929, I-2, YDA, ARLA1C, ATHAL3B, PUB43, AT4G38550, PLL5, AT5G08220, AT3G06665, AT5G55330, AT1G19960, AT2G28940,
AT3G23175, GLR2.2, AT4G14120, ROPGEF6, AT1G05575, AT2G16270, AT3G58320, AT3G10020, AT3G22290, AT4G30650, GlcNAc1pUT2, RRS1, AT1G29980, AT5G25050, AT4G26190, AT1G20875, AT4G24970, SPI, AT2G22880, AT1G78480, AT1G34042, AT1G09935, CCX4, AT5G47290, AT1G51850,
AT1G08350, SUVH4, AT1G24330, SCL1, AT1G63730, AT5G08660, ALY2, HSL1, AT2G03250, CYP77A4, AT5G24070, AT5G50120, AT3G20530, AT5G45460, AT2G32600, AT5G60260, SYP131, FCLY, AT5G50840, AT3G24610, AT1G15757, SLK1, AT5G07315, AT3G21470, MPK7,
ATAUX2-11, AT1G14710, AT2G13350, AT1G33760, AT1G11050, AT2G44380, B120, AT3G22410, ATR1, AT4G11630, AT4G03298, AT2G41920, AT3G57900, NGA2, AT4G22470, AT1G53620, PTAC13, AT4G33290, CYP711A1, AT3G55470, GSTU9, AT3G13560, AT1G67520, AT1G05894, LCV1,
AT3G27600, MIR845a, MYB96, AT5G28262, AT3G25960, AT4G10170, AT1G51320, GATA10, AT5G44568, SYP73, RABG3c, AT5G67350, AT1G32172, CRR2, AT2G25310, AT5G08580, AT5G47740, AT5G41680, AT5G05300, AT2G39690, AT1G15620, AT4G02480, AT1G09110, AT2G46150, AT4G30020,
AT5G58660, AT3G52760, AT3G19055, AT1G77290, AT5G42440, AT3G62200, TT8, AT2G35900, AT2G35910, DGK4, EXPA4, AT1G61730, SCAR2, CPK19, AT5G52882, AT3G50695, SPL1, WAVH2, TAF2, AT5G48730, AT1G05140, AT1G17160, AT3G05932, AT1G20515, EMB2421,
AT1G24250, MYB108, AT5G51400, AT1G20870, LHT7, PAP14, AT3G43550, AT3G21970, AT3G62220, AT3G28590, AT5G38440, AT4G39230, AT1G30920, MES4, AT3G36659, AT2G17740, AT5G09630, SP1L3, AT3G54625, ACO1, AT1G66940, AT1G36942, PUM6, AT5G64190, AT3G59000,
AT5G59330, AT2G33640, SD2-5, AT5G19473, BIP2, AT1G17450, AT3G25715, AP2, AT5G16700, AT1G28910, CBL7, PLL2, AT3G52610, LCR29, AMSH1, AT3G16560, AT2G30940, AT5G62440, AGL15, AT1G66830, AT2G30560, AT1G21395, WRKY9, AT2G41990, AT5G28630,
AT3G52070, SYN4, AT3G51360, AT4G33080, AT5G14850, AT4G08593, AT4G30150, AT5G48760, TBL15, AT4G00005, AT4G39670, LCR61, AT3G03700, CRK37, AT1G30580, NdhM, AT2G41970, CYCB1;5, AT2G07190, AT1G52860, AT5G56960, AT4G15740, EMB1303, PSAK, AT1G15450,
DCL1, HB24, AT5G24240, GRP3S, AT1G72290, PUP14, AT1G08360, CYP71A28, AT1G07840, GRF6, CAF1b, ACX5, AT1G26170, AT4G34270, HXK2, AT1G72640, CHY1, AT1G21928, AT1G21000, HDK, EDA39, AT1G62010, CXE20, AT5G59190, AT1G28940,
EXO70D2, PANK2, AT2G39490, AT1G20310, SNAP33, SHB1, AT3G44710, BFT, AT4G16510, AT5G23410, AGC2-1, UGT78D2, AT1G60320, AT5G60350, AT3G27090, AT4G09784, AT4G01700, AT4G13760, MIR837, THO7, AT1G13010, AT5G23903, GUT2, AT1G51790, AT3G04310,
TET13, PHF1, AT5G25640, AT4G15150, AT5G59170, LCR12, AT5G40981, AT4G35720, AT4G01245, AT2G21160, AT5G35760, AT1G32710, AT5G62260, AT5G56369, AT1G76330, BGLU44, AT5G39090, AT5G47940, RBOHD, AT5G07980, AT3G15760, AT1G33340, SCL13, AT1G31840, CW9,
RPN1A, AT4G34975, GSA2, AT3G13061, AT1G68650, TET4, RKD5, HB26, AT1G76370, AT3G22690, VPS35C, RFO1, HMGB3, AT4G24565, AT4G29260, AT1G34380, ATMS1, PEPR1, AT2G34185, AT5G64850, PAPS3, EP1, MKS1, AT4G39838, AT4G39930,
AT1G28920, AT5G60380, EX1, AT2G04046, AT3G03230, AT5G06940, HVA22J, AT3G19120, AT1G61750, AT2G25737, AT5G50220, CERK1, SERPIN1, AT5G66670, AT3G46270, FLU, AT1G06260, APL1, DUT1, AT3G46600, AT1G80510, AT3G47000, AT4G34170, AT4G09420, AT4G33280,
AT5G07790, AT5G56350, AT3G62510, KRP2, AT5G47250, AT3G54520, RLP52, AT2G01023, PANK1, TIF3H1, AT4G12850, AT3G59610, AT1G49020, AT5G58610, AT4G26550, AT1G50920, GAUT7, NVL, SCL5, AT1G67670, AT2G24970, RLP53, AT4G15563, AT1G19020, IMPA-2,
AT3G11505, AT4G13440, AT2G28970, PI4K GAMMA 4, AT4G18840, UBP11, BRXL4, AT1G35430, AT5G57820, AT5G51340, AT4G32285, AT2G32220, AT5G22680, AT5G60470, AT5G51880, MRPL11, AT4G12617, AT3G26370, AT5G38210, PSK1, AT2G20830, AT2G20453, PUB12, PER4, D2HGDH,
RLP1, AT5G64420, AT1G59630, MC2, AT5G03390, AT5G61260, EC1.4, AGP27, AT4G01650, LBD32, LCR22, AT1G02610, AT4G25845, AT5G27730, SEH, AT5G10310, AT5G05365, PP2CG1, ckl12, RPL24A, OASB, AT3G11230, BGLU7, AT2G26240, AT3G55646,
AT5G53080, AT3G10200, LPAT4, TUBG1, WRKY55, SDG21, AT4G10860, AT4G13500, AT2G29220, AGG2, AT3G45990, AT2G24130, AT5G10530, UGT71C5, AT1G02890, AT3G24640, AT4G02210, AT4G14145, SK13, HSF A4A, AT3G45525, AT5G38990, CDPMEK, AT4G14905, AT4G00500,
TET2, AT1G15760, CYT1, AT3G55677, AT1G19715, AT5G38950, PSY, ENT4, AT2G27720, NRPB3, AT3G10300, WAK3, AT1G22730, PEX11A, AT3G17350, AT4G22650, CLPP5, AT4G03440, AT3G18450, NP1, AT2G31820, TRM28, AT1G74770, AT4G23895, AT5G45440,
AT5G66490, AT3G23390, AT1G11330, GA2OX6, GFAT, ABCG37, AT4G31460, AT1G29720, AT3G57480, AT4G28420, ERS, CYP710A1, AT4G02450, AT1G04000, AT3G24110, AT3G47040, AT2G28620, UGT85A2, AT4G19970, NAC044, AT1G64355, AT1G69150, AT5G66985, MTHFR1, AT1G58070,
LDOX, BSK1, AT2G37820, AT5G28690, FCA, AT3G47380, AT4G17280, MIR825, CYP705A23, AT3G45638, AT2G44770, AT5G66070, AT3G48070, AT3G57400, AT5G25860, PP2-B5

Regulon: WRKY29 binding targets
Family: WRKY
Product: WRKY family transcription factor
GEO sample: GSM1925704
